HUO9
Homo sapiens, Harmonizome dataset COSMIC Cell Line Gene CNV Profiles

Set type: cell line
Association: gene-cell line associations by copy number variation of gene across cell lines
Measurement: copy number variation by microarray

High copy number (34):
STAT1 MYO1B NAB1 GLS CAVIN2 NABP1 STAT4 TMEFF2 USP43 STX8 ARHGEF15 SPDYE4 RPL26 MYH10 CFAP52 CCDC42 RANGRF NDEL1 LOC100128288 ODF4 NTN1 MFSD6L SLC25A35 RNF222 PIK3R6
PIK3R5 KRABD2 PFAS IGHG1 IGHE IGHD ADAM6 FAM30A LINC00226

Low copy number (32):
TUSC7, ZNF529, ZNF567, ZNF382, ZNF875, ZNF461, ZNF790-AS1, ZNF850, LOC284412, STK10, FBXW11, ZNF383, ZNF790, ZNF568, DLG2, ZNF420, ZNF585B, ZNF829, ZNF585A, ZNF345, PPP3CC, SLC39A14, RB1-DT, LPAR6, OR2T34,
PSG6, RB1, OR2T11, OR2T10, PSG4, LOC284344, BTNL3
